Organism: Mus musculus
Source: MSigDB 2026.2.Mm, Mammalian Phenotype Ontology

Members (18):
Adamts3, Atg16l1, B9d2, Brd2, Cfap53, Col4a2, Dhx35, H13, Morc2a, Npat, Nsun2, Prmt7, Psph, Rpgrip1l, Sh3pxd2a, Smg9, Syt1, Trappc9

Set: MP_THORACOSCHISIS
congenital fissure of the chest wall
Exact source: MP:0008923
